Organism: Caenorhabditis elegans
Source: Alliance of Genome Resources curated wild-type expression

Genes expressed here (1):
- dig-1 (Mesocentin): (Nematoda Life Stage, in situ reporter) PMID:16887823

Structure: SM1L.pa
post-embryonic cell of pedigree SM1L.pa
Identifier: WBbt:0007292
Parent terms: is a post-embryonic cell
